Relations of Homo sapiens SLC35A4 in MSigDB transcription factor motif sets, through Pathway Commons

SLC35A4 has its expression controlled by NRF1; REPIN1.